Organism: Homo sapiens
Source: Harmonizome dataset GO Biological Process Annotations 2023
Set type: biological process
Association: gene-biological process associations from curated gene annotations
Measurement: association by literature curation

Genes (29):
- CRCP (CGRP receptor component)
- ELL (elongation factor for RNA polymerase II)
- GTF3A (general transcription factor IIIA)
- GTF3C1 (general transcription factor IIIC subunit 1)
- GTF3C2 (general transcription factor IIIC subunit 2)
- GTF3C3 (general transcription factor IIIC subunit 3)
- GTF3C4 (general transcription factor IIIC subunit 4)
- GTF3C5 (general transcription factor IIIC subunit 5)
- GTF3C6 (general transcription factor IIIC subunit 6)
- ICE1 (interactor of little elongation complex ELL subunit 1)
- ICE2 (interactor of little elongation complex ELL subunit 2)
- IVNS1ABP (influenza virus NS1A binding protein)
- POLR2F (RNA polymerase II, I and III subunit F)
- POLR2K (RNA polymerase II, I and III subunit K)
- POLR2L (RNA polymerase II, I and III subunit L)
- POLR3G (RNA polymerase III subunit G)
- POLR3GL (RNA polymerase III subunit GL)
- POLR3H (RNA polymerase III subunit H)
- POLR3K (RNA polymerase III subunit K)
- RO60 (Ro60, Y RNA binding protein)
- SNAPC1 (small nuclear RNA activating complex polypeptide 1)
- SNAPC2 (small nuclear RNA activating complex polypeptide 2)
- SNAPC3 (small nuclear RNA activating complex polypeptide 3)
- SNAPC4 (small nuclear RNA activating complex polypeptide 4)
- SNAPC5 (small nuclear RNA activating complex polypeptide 5)
- TBP (TATA-box binding protein)
- ZC3H8 (zinc finger CCCH-type containing 8)
- ZFP36L1 (ZFP36 like 1 zinc finger CCCH-type)
- ZNF345 (zinc finger protein 345)

Gene list: transcription by RNA polymerase III
The synthesis of RNA from a DNA template by RNA polymerase III, originating at an RNAP III promoter. (Gene Ontology, GO_0006383)
Link: http://amigo.geneontology.org/amigo/term/GO_0006383
